# Skin-naive Thymus-Derived Cd4-Positive, Alpha-Beta T Cell

Organism: Homo sapiens
Source: Enrichr library Tabula Sapiens
Set type: marker genes of a cell type
Resource: https://tabula-sapiens-portal.ds.czbiohub.org/

Genes (100):
B2M BTG1 CXCR4 EEF1A1 EIF1 FAU FTH1 FTL HLA-A HLA-B IL7R MT-ATP6 MT-CO1 MT-CO2 MT-CO3 MT-CYB MT-ND1 MT-ND2 MT-ND3 MT-ND4 NACA PABPC1 PTMA PTPRC RACK1
RPL10A RPL11 RPL12 RPL13A RPL14 RPL15 RPL18 RPL18A RPL19 RPL21 RPL22 RPL23A RPL26 RPL27 RPL28 RPL29 RPL3 RPL30 RPL32 RPL34 RPL35 RPL35A RPL36 RPL37 RPL37A
RPL38 RPL39 RPL4 RPL41 RPL5 RPL6 RPL7A RPL8 RPL9 RPLP0 RPLP1 RPLP2 RPS10 RPS11 RPS13 RPS14 RPS15 RPS15A RPS16 RPS18 RPS19 RPS2 RPS21 RPS23 RPS24
RPS25 RPS26 RPS27 RPS27A RPS28 RPS29 RPS3 RPS3A RPS4X RPS5 RPS6 RPS7 RPS8 RPS9 RPSA SARAF SRGN TMSB10 TMSB4X TPT1 TSC22D3 TXNIP UBA52 VIM ZFP36L2
